Pathway: Ghrelin
Organism: Homo sapiens
Source: NetPath, ConsensusPathDB

Genes (39):
- PRKCD (protein kinase C delta)
- AP2M1 (adaptor related protein complex 2 subunit mu 1)
- RAF1 (Raf-1 proto-oncogene, serine/threonine kinase)
- GHRL (ghrelin and obestatin prepropeptide)
- ARRB2 (arrestin beta 2)
- IRS1 (insulin receptor substrate 1)
- HTR2C (5-hydroxytryptamine receptor 2C)
- DRD1 (dopamine receptor D1)
- SRC (SRC proto-oncogene, non-receptor tyrosine kinase)
- DOK1 (docking protein 1)
- FYN (FYN proto-oncogene, Src family tyrosine kinase)
- PIK3R1 (phosphoinositide-3-kinase regulatory subunit 1)
- RELA (RELA proto-oncogene, NF-kB subunit)
- MAPK1 (mitogen-activated protein kinase 1)
- PDPK1 (3-phosphoinositide dependent protein kinase 1)
- NOS3 (nitric oxide synthase 3)
- ACACA (acetyl-CoA carboxylase alpha)
- GPR83 (G protein-coupled receptor 83)
- GHSR (growth hormone secretagogue receptor)
- ARRB1 (arrestin beta 1)
- MC3R (melanocortin 3 receptor)
- GRB2 (growth factor receptor bound protein 2)
- NFKBIA (NFKB inhibitor alpha)
- ELK1 (ETS transcription factor ELK1)
- PRKCB (protein kinase C beta)
- PPARG (peroxisome proliferator activated receptor gamma)
- CREB1 (cAMP responsive element binding protein 1)
- GNAI2 (G protein subunit alpha i2)
- PRKCQ (protein kinase C theta)
- CAMKK2 (calcium/calmodulin dependent protein kinase kinase 2)
- GNAQ (G protein subunit alpha q)
- MAPK3 (mitogen-activated protein kinase 3)
- RICTOR (RPTOR independent companion of MTOR complex 2)
- PRKCE (protein kinase C epsilon)
- GSK3A (glycogen synthase kinase 3 alpha)
- SSTR5 (somatostatin receptor 5)
- PRKCA (protein kinase C alpha)
- PRKAA2 (protein kinase AMP-activated catalytic subunit alpha 2)
- AKT1 (AKT serine/threonine kinase 1)
